negative regulation of T cell activation
Bos taurus, Gene Ontology annotations

Any process that stops, prevents, or reduces the frequency, rate or extent of T cell activation.

Identifier: GO:0050868
Synonyms: down regulation of T cell activation; down-regulation of T cell activation; downregulation of T cell activation; negative regulation of T lymphocyte activation; negative regulation of T-cell activation; negative regulation of T-lymphocyte activation
Parent terms: is a regulation of T cell activation; is a negative regulation of lymphocyte activation; is a negative regulation of leukocyte cell-cell adhesion
Regulates: negatively regulates T cell activation
Child terms with annotated genes: negative regulation of T cell proliferation (29); negative regulation of T cell differentiation (22); negative regulation of alpha-beta T cell activation (22); negative regulation of establishment of T cell polarity (1)
Aspect: biological process
Evidence codes: IBA biological aspect of ancestor; IEA electronic annotation; ISS sequence or structural similarity

Genes annotated directly (8):
- FGL1 (fibrinogen like 1): involved in, IEA; ISS; IBA
- FYN (FYN proto-oncogene, Src family tyrosine kinase): involved in, ISS; IEA
- LAX1 (lymphocyte transmembrane adaptor 1): involved in, IBA; IEA
- PAG1 (phosphoprotein membrane anchor with glycosphingolipid microdomains 1): involved in, IEA; IBA
- PTPN22 (protein tyrosine phosphatase non-receptor type 22): involved in, IBA; IEA
- TIGIT (T cell immunoreceptor with Ig and ITIM domains): involved in, IEA; IBA
- TIPE2 (TNF alpha induced protein 8 like 2): involved in, IBA
- UFL1 (UFM1 specific ligase 1): involved in, IEA; ISS

Genes annotated directly: involved in, IEA (12):
- CBLB (Cbl proto-oncogene B)
- CD274 (CD274 molecule)
- CSK (C-terminal Src kinase)
- CTLA4 (cytotoxic T-lymphocyte associated protein 4)
- GPNMB (glycoprotein nmb)
- IL4I1 (interleukin 4 induced 1)
- ILDR2 (immunoglobulin like domain containing receptor 2)
- LAG3 (lymphocyte activating 3)
- LAPTM5 (lysosomal protein transmembrane 5)
- PDCD1 (programmed cell death 1)
- PDCD1LG2 (programmed cell death 1 ligand 2)
- VTCN1 (V-set domain containing T cell activation inhibitor 1)

Further genes annotated to more specific terms (40):
- LOC615045 (phospholipase A2, membrane associated)
- ASCL2 (achaete-scute family bHLH transcription factor 2)
- DAPL1 (death associated protein like 1)
- VSIR (V-set immunoregulatory receptor)
- LGALS9 (galectin 9)
- PLA2G5 (phospholipase A2 group V)
- ARG2 (arginase 2)
- LOXL3 (lysyl oxidase like 3)
- ANXA1 (annexin A1)
- TBX21 (T-box transcription factor 21)
- CD69 (CD69 molecule)
- SOCS1 (suppressor of cytokine signaling 1)
- CEBPB (CCAAT enhancer binding protein beta)
- LOC507201 (phospholipase A2, group IIA (platelets, synovial fluid))
- GLMN (glomulin, FKBP associated protein)
- DLG5 (discs large MAGUK scaffold protein 5)
- TMEM131L (transmembrane 131 like)
- BMP4 (bone morphogenetic protein 4)
- PRKAR1A (protein kinase cAMP-dependent type I regulatory subunit alpha)
- SDC4 (syndecan 4)
- GLI3 (GLI family zinc finger 3)
- RC3H1 (ring finger and CCCH-type domains 1)
- TNFRSF21 (TNF receptor superfamily member 21)
- IRF1 (interferon regulatory factor 1)
- ZC3H12A (zinc finger CCCH-type containing 12A)
- IHH (Indian hedgehog signaling molecule)
- SCRIB (scribble planar cell polarity protein)
- FOXP3 (forkhead box P3)
- FOXJ1 (forkhead box J1)
- RIPOR2 (RHO family interacting cell polarization regulator 2)
- SMAD7 (SMAD family member 7)
- ZC3H8 (zinc finger CCCH-type containing 8)
- BCL6 (BCL6 transcription repressor)
- VSIG4 (V-set and immunoglobulin domain containing 4)
- TWSG1 (twisted gastrulation BMP signaling modulator 1)
- ARG1 (arginase 1)
- JAK3 (Janus kinase 3)
- RC3H2 (ring finger and CCCH-type domains 2)
- PLA2G2D3 (calcium-dependent phospholipase A2 PLA2G2D3)
- SOCS5 (suppressor of cytokine signaling 5)
